Organism: Xenopus tropicalis
Source: Gene Ontology annotations
Aspect: biological process
Evidence codes: IEA electronic annotation

Genes annotated directly (1):
- prox1 (prospero homeobox 1): acts upstream of or within, IEA

Further genes annotated to more specific terms (8):
prom1, rdh13, reep6, rpgrip1, rpgrip1l, rs1, ush1c, xirp1

GO term: retina morphogenesis in camera-type eye
The process in which the anatomical structure of the retina is generated and organized.
Identifier: GO:0060042
Synonyms: retina morphogenesis in camera-style eye; retinogenesis
Parent terms: is a anatomical structure morphogenesis; part of camera-type eye morphogenesis; part of retina development in camera-type eye
Child terms with annotated genes: retina layer formation (4); embryonic retina morphogenesis in camera-type eye (1); camera-type eye photoreceptor cell differentiation (4)
